# EGF Signalling Pathway

Organism: Rattus norvegicus
Source: SMPDB, Enrichment Map gene sets
Note: members projected from human orthologs

Genes (23):
Map3k1, Shc1, Prkca, Elk1, Mapk8, Map2k7, Jun, Egf, Map2k1, Csnk2a1, Fos, Plcg1, Stat5a, Rasa1, Hras, Jak2, Raf1, Srf, Prkcb, Grb2, Stat3, Mapk3, Erbb4

Identifier: SMP0120948
